Gene set: Familial schizencephaly ORPHA:481986
Species: Homo sapiens
Database: Enrichr library Orphanet Augmented 2021
Set type: genes associated with a disease
Resource: http://www.orphadata.org/

Genes (101):
- ADAMTS1 (ADAM metallopeptidase with thrombospondin type 1 motif 1)
- ADAMTS12 (ADAM metallopeptidase with thrombospondin type 1 motif 12)
- ADAMTSL1 (ADAMTS like 1)
- ADGRL2 (adhesion G protein-coupled receptor L2)
- ADGRL4 (adhesion G protein-coupled receptor L4)
- AMOTL1 (angiomotin like 1)
- AMOTL2 (angiomotin like 2)
- ANGPTL2 (angiopoietin like 2)
- ANTXR1 (ANTXR cell adhesion molecule 1)
- BGN (biglycan)
- CACNA2D1 (calcium voltage-gated channel auxiliary subunit alpha2delta 1)
- CALD1 (caldesmon 1)
- CAV1 (caveolin 1)
- CAVIN1 (caveolae associated protein 1)
- CCN1 (cellular communication network factor 1)
- CCN2 (cellular communication network factor 2)
- CDH11 (cadherin 11)
- CHST3 (carbohydrate sulfotransferase 3)
- CNN3 (calponin 3)
- COL12A1 (collagen type XII alpha 1 chain)
- COL16A1 (collagen type XVI alpha 1 chain)
- COL1A1 (collagen type I alpha 1 chain)
- COL1A2 (collagen type I alpha 2 chain)
- COL3A1 (collagen type III alpha 1 chain)
- COL4A1 (collagen type IV alpha 1 chain)
- COL4A2 (collagen type IV alpha 2 chain)
- COL5A1 (collagen type V alpha 1 chain)
- COL5A2 (collagen type V alpha 2 chain)
- COL6A1 (collagen type VI alpha 1 chain)
- DAB2IP (DAB2 interacting protein)
- DENND2B (DENN domain containing 2B)
- DKK3 (dickkopf Wnt signaling pathway inhibitor 3)
- DPYSL3 (dihydropyrimidinase like 3)
- EDIL3 (EGF like and discoidin domains 3)
- EDNRA (endothelin receptor type A)
- EFEMP1 (EGF-like fibulin extracellular matrix protein 1)
- EGFR (epidermal growth factor receptor)
- FAT4 (FAT atypical cadherin 4)
- FBLN1 (fibulin 1)
- FBN1 (fibrillin 1)
- FBXL7 (F-box and leucine rich repeat protein 7)
- FERMT2 (FERM domain containing kindlin 2)
- FIGN (fidgetin, microtubule severing factor)
- FKBP10 (FKBP prolyl isomerase 10)
- FKBP9 (FKBP prolyl isomerase 9)
- FLNC (filamin C)
- FN1 (fibronectin 1)
- FSTL1 (follistatin like 1)
- GJA1 (gap junction protein alpha 1)
- GLI2 (GLI family zinc finger 2)
- GNG12 (G protein subunit gamma 12)
- GPX8 (glutathione peroxidase 8 (putative))
- HSPG2 (heparan sulfate proteoglycan 2)
- HTRA1 (HtrA serine peptidase 1)
- KIRREL1 (kirre like nephrin family adhesion molecule 1)
- LAMA4 (laminin subunit alpha 4)
- LAMB1 (laminin subunit beta 1)
- LAMB2 (laminin subunit beta 2)
- LAMC1 (laminin subunit gamma 1)
- LHFPL6 (LHFPL tetraspan subfamily member 6)
- LIFR (LIF receptor subunit alpha)
- LOXL2 (lysyl oxidase like 2)
- LRIG3 (leucine rich repeats and immunoglobulin like domains 3)
- LUM (lumican)
- MCAM (melanoma cell adhesion molecule)
- MID1 (midline 1)
- MMP2 (matrix metallopeptidase 2)
- MPDZ (multiple PDZ domain crumbs cell polarity complex component)
- NAV2 (neuron navigator 2)
- NES (nestin)
- NID2 (nidogen 2)
- NNMT (nicotinamide N-methyltransferase)
- NUAK1 (NUAK family kinase 1)
- PALLD (palladin, cytoskeletal associated protein)
- PARVA (parvin alpha)
- PCDH18 (protocadherin 18)
- PHLDB1 (pleckstrin homology like domain family B member 1)
- PLS3 (plastin 3)
- POSTN (periostin)
- PTPN21 (protein tyrosine phosphatase non-receptor type 21)
- PTPRG (protein tyrosine phosphatase receptor type G)
- PXDN (peroxidasin)
- RAI14 (retinoic acid induced 14)
- RBFOX2 (RNA binding fox-1 homolog 2)
- RND3 (Rho family GTPase 3)
- SCARA3 (scavenger receptor class A member 3)
- SFRP1 (secreted frizzled related protein 1)
- SLIT2 (slit guidance ligand 2)
- SMARCA1 (SNF2 related chromatin remodeling ATPase 1)
- SNAI2 (snail family transcriptional repressor 2)
- SRPX (sushi repeat containing protein X-linked)
- SYDE1 (synapse defective Rho GTPase activating protein 1)
- TEAD1 (TEA domain transcription factor 1)
- TENM3 (teneurin transmembrane protein 3)
- THY1 (Thy-1 cell surface antigen)
- TIMP3 (TIMP metallopeptidase inhibitor 3)
- TMEM47 (transmembrane protein 47)
- TPM1 (tropomyosin 1)
- UACA (uveal autoantigen with coiled-coil domains and ankyrin repeats)
- WWTR1 (WW domain containing transcription regulator 1)
- YAP1 (Yes1 associated transcriptional regulator)
